GO term: cellular response to iron ion starvation
Species: Arabidopsis thaliana
Database: Gene Ontology annotations
Description: Any process that results in a change in state or activity of a cell (in terms of movement, secretion, enzyme production, gene expression, etc.) as a result of deprivation of iron ions.
Identifier: GO:0010106
Parent terms: is a cellular response to starvation; part of intracellular iron ion homeostasis
Aspect: biological process
Evidence codes: IBA biological aspect of ancestor; IEA electronic annotation; IEP expression pattern; IMP mutant phenotype

Genes annotated directly (8):
- AT1G18910 (zinc ion binding protein): involved in, IEP PMID:15539473
- BHLH100 (basic helix-loop-helix protein 100): acts upstream of or within, IEP PMID:17516080 | involved in, IEA
- BHLH101 (basic helix-loop-helix (bHLH) DNA-binding superfamily protein): acts upstream of or within, IEP PMID:17516080 | involved in, IEA
- bHLH38 (basic helix-loop-helix (bHLH) DNA-binding superfamily protein): acts upstream of or within, IEP PMID:17516080 | involved in, IEA
- bHLH39 (basic helix-loop-helix (bHLH) DNA-binding superfamily protein): acts upstream of or within, IEP PMID:17516080 | involved in, IEA
- BTS (zinc finger protein-like protein): acts upstream of or within, IEP PMID:20675571 | involved in, IEP PMID:25452667; IMP PMID:25452667; IMP PMID:25794933
- IREG2 (iron regulated 2): involved in, IMP PMID:16790430
- PYE (basic helix-loop-helix (bHLH) DNA-binding superfamily protein): acts upstream of or within, IMP PMID:20675571 | involved in, IBA
